Set: KIAA0930
Species: Homo sapiens
Database: Enrichr library BioPlex 2017
Set type: proteins that physically interact with the named protein or belong to its complex
Resource: http://bioplex.hms.harvard.edu/

Genes (14):
- YWHAE (tyrosine 3-monooxygenase/tryptophan 5-monooxygenase activation protein epsilon)
- YWHAQ (tyrosine 3-monooxygenase/tryptophan 5-monooxygenase activation protein theta)
- YWHAG (tyrosine 3-monooxygenase/tryptophan 5-monooxygenase activation protein gamma)
- SIRT2 (sirtuin 2)
- PEF1 (penta-EF-hand domain containing 1)
- YWHAB (tyrosine 3-monooxygenase/tryptophan 5-monooxygenase activation protein beta)
- CDK5RAP1 (CDK5RAP1 mitochondrial tRNA methylthiotransferase)
- SFN (stratifin)
- YWHAZ (tyrosine 3-monooxygenase/tryptophan 5-monooxygenase activation protein zeta)
- WRN (WRN RecQ like helicase)
- ATG7 (autophagy related 7)
- KLHL11 (kelch like family member 11)
- FRYL (FRY like transcription coactivator)
- YWHAH (tyrosine 3-monooxygenase/tryptophan 5-monooxygenase activation protein eta)
